Enterococcus faecium: curated Gene Ontology annotations
Source: UniProt-GOA
Evidence codes: EXP inferred from experiment; IDA direct assay; IPI physical interaction; ISS sequence or structural similarity

extracellular region (cellular component, GO:0005576)
- P85876 (Bacteriocin enterocin-M): located in, IDA PMID:17551760
- P85148 (Bacteriocin E50-52): located in, EXP PMID:18293921
- entP (Bacteriocin enterocin-P): located in, IDA PMID:9361419

plasma membrane (cellular component, GO:0005886)
- vanA (Vancomycin/teicoplanin A-type resistance protein VanA): located in, EXP PMID:2266943
- vanY (D-alanyl-D-alanine carboxypeptidase): located in, EXP PMID:1510448

L-dopa catabolic process (biological process, GO:0120575)
- tdc (L-tyrosine decarboxylase): involved in, IDA PMID:30659181

L-lysine biosynthetic process (biological process, GO:0009085)
- dapE (Succinyl-diaminopimelate desuccinylase): involved in, IDA PMID:38740150

defense response to Gram-negative bacterium (biological process, GO:0050829)
- P85876: involved in, IDA PMID:17551760
- entP: NOT involved in, IDA PMID:9361419

defense response to Gram-positive bacterium (biological process, GO:0050830)
- P85876: involved in, IDA PMID:17551760
- entP: involved in, IDA PMID:9361419

(2R)-2-hydroxyacid dehydrogenase (NAD+) activity (molecular function, GO:0140175)
- vanH (D-specific alpha-keto acid dehydrogenase): enables, EXP PMID:9605319; enables, EXP PMID:1931965

(2R)-2-hydroxyacid dehydrogenase (NADP+) activity (molecular function, GO:0050578)
- vanH: enables, EXP PMID:9605319; enables, EXP PMID:1931965

D-alanine-D-alanine ligase activity (molecular function, GO:0008716)
- vanA: enables, IDA PMID:1931965

D-lactate dehydrogenase (NAD+) activity (molecular function, GO:0008720)
- vanH: enables, EXP PMID:9605319; enables, EXP PMID:1931965

L-dopa decarboxylase activity (molecular function, GO:0036468)
- tdc: enables, IDA PMID:30659181

aspartate racemase activity (molecular function, GO:0047689)
- P29079 (Aspartate racemase): enables, EXP PMID:1907199

cobalt ion binding (molecular function, GO:0050897)
- dapE: enables, IDA PMID:38740150

identical protein binding (molecular function, GO:0042802)
- dapE: enables, ISS; enables, IDA PMID:38740150
- prgO (PrgO): enables, IPI with UniProtKB:A1JV32 PMID:18245388
- linB (Lincosamide nucleotidyltransferase-like C-terminal domain-containing protein): enables, IPI with UniProtKB:Q9WVY4 PMID:20004168

manganese ion binding (molecular function, GO:0030145)
- dapE: enables, IDA PMID:38740150

protein histidine kinase activity (molecular function, GO:0004673)
- vanS (Sensor protein VanS): enables, EXP PMID:8664263; enables, EXP PMID:8494882; enables, EXP PMID:30677074

protein homodimerization activity (molecular function, GO:0042803)
- dapE: enables, ISS; enables, IDA PMID:38740150

succinyl-diaminopimelate desuccinylase activity (molecular function, GO:0009014)
- dapE: enables, IDA; enables, IDA PMID:38740150

tyrosine decarboxylase activity (molecular function, GO:0004837)
- tdc: enables, IDA PMID:30659181

zinc ion binding (molecular function, GO:0008270)
- dapE: enables, ISS; enables, IDA PMID:38740150
